# cyst cell of testis

Organism: Drosophila melanogaster
Source: Alliance of Genome Resources curated wild-type expression

One of a pair of somatic cells that envelope each cyst of developing male germline cells.

Genes expressed here (48):
- fz2 (frizzled 2): (spermatogenesis, in situ reporter) PMID:22926963; (adult stage, in situ reporter) PMID:22926963
- Trf2 (TATA box binding protein-related factor 2): (oogenesis, immunohistochemistry) PMID:17015475
- Jupiter (jupiter): (spermatogenesis, in situ reporter) PMID:18477609
- bam (bag of marbles): (adult stage, immunohistochemistry) PMID:20018708; (spermatogenesis, in situ reporter) PMID:20018708; 2 more
- Ras64B (Ras oncogene at 64B): (spermatogenesis, in situ reporter) PMID:8404533; (adult stage, in situ reporter) PMID:8404533
- eIF4G2 (eukaryotic translation initiation factor 4G2): (adult stage, immunohistochemistry) PMID:25849588; (spermatogenesis, immunohistochemistry) PMID:25849588
- apt (apontic): (adult stage, immunohistochemistry) PMID:26993259; (adult stage, in situ reporter) PMID:26993259
- Yp3 (Yolk protein 3): (adult stage, RNA in situ) PMID:24556521
- PCNA (Proliferating cell nuclear antigen): (adult stage, immunohistochemistry) PMID:20018708; (spermatogenesis, immunohistochemistry) PMID:20018708
- so (sine oculis): (adult stage, immunohistochemistry) PMID:12781687
- CG13917 (uncharacterized protein): (adult stage, in situ reporter) PMID:22926963; (spermatogenesis, in situ reporter) PMID:22926963
- Yp1 (Yolk protein 1): (adult stage, RNA in situ) PMID:24556521
- Rop (Ras opposite): (adult stage, in situ reporter) PMID:8404533; (spermatogenesis, in situ reporter) PMID:8404533
- path (pathetic): (adult stage, in situ reporter) PMID:21425087; (adult stage, in situ reporter) PMID:12324947
- alphaTub85E (alpha-Tubulin at 85E): (adult stage, immunohistochemistry) PMID:2295363
- chif (chiffon): (adult stage, in situ reporter) PMID:22926963; (spermatogenesis, in situ reporter) PMID:22926963
- spict (spichthyin): (adult stage, in situ reporter) PMID:28071722
- eya (eyes absent): (adult stage, immunohistochemistry) PMID:12781687; (adult stage, in situ reporter) PMID:21652648
- Rbf (Retinoblastoma-family protein): (third instar larval stage, immunohistochemistry) PMID:27974223
- Socs36E (Suppressor of cytokine signaling at 36E): (adult stage, immunohistochemistry) PMID:20143337
- shv (shriveled): (adult stage, RNA in situ) PMID:27191715
- Rbp6 (RNA-binding protein 6): (adult stage, immunohistochemistry) PMID:23209605
- ptc (patched): (adult stage, in situ reporter) PMID:21215267
- eIF4G1 (eukaryotic translation initiation factor 4G1): (spermatogenesis, immunohistochemistry) PMID:25849588; (adult stage, immunohistochemistry) PMID:25849588
- vas (vasa): (spermatogenesis, immunohistochemistry) PMID:2384213; (adult stage, immunohistochemistry) PMID:2384213
- tj (traffic jam): (spermatogenesis, in situ reporter) PMID:28071722; (spermatogenesis, in situ reporter) PMID:23827710; 2 more
- da (daughterless): (spermatogenesis, western) PMID:8217842; (adult stage, western) PMID:8217842
- chinmo (Chronologically inappropriate morphogenesis): (adult stage, immunohistochemistry) PMID:20412771
- Lam (Lamin): (spermatogenesis, immunohistochemistry) PMID:23827710; (adult stage, immunohistochemistry) PMID:23827710
- drpr (draper): (adult stage, immunohistochemistry) PMID:35714186
- brat (brain tumor): (adult stage, in situ reporter) PMID:22926963; (spermatogenesis, in situ reporter) PMID:22926963
- dsx (doublesex): (third instar larval stage, immunohistochemistry) PMID:17935627; (adult stage, in situ reporter) PMID:25453558; 3 more
- eIF4E1 (eukaryotic translation initiation factor 4E1): (spermatogenesis, immunohistochemistry) PMID:25849588; (adult stage, immunohistochemistry) PMID:25849588
- Hipk (Homeodomain interacting protein kinase): (adult stage, in situ reporter) PMID:22926963; (spermatogenesis, in situ reporter) PMID:22926963
- tai (taiman): (spermatogenesis, in situ reporter) PMID:22926963; (adult stage, in situ reporter) PMID:22926963; 1 more
- PpD5 (Protein phosphatase D5): (adult stage, RNA in situ) PMID:20632030
- sbb (scribbler): (spermatogenesis, in situ reporter) PMID:22926963; (adult stage, in situ reporter) PMID:22926963
- Yp2 (Yolk protein 2): (adult stage, RNA in situ) PMID:24556521
- nrv2 (nervana 2): (adult stage, in situ reporter) PMID:22252300
- Pp1-Y1 (Protein phosphatase 1, Y-linked 1): (adult stage, RNA in situ) PMID:20632030
- Ptp61F (Protein tyrosine phosphatase 61F): (adult stage, RNA in situ) PMID:22580161
- betaTub60D (beta-Tubulin at 60D): (adult stage, RNA in situ) PMID:2492243
- Mettl3 (Methyltransferase like 3): (spermatogenesis, immunohistochemistry) PMID:33038528
- lola (longitudinals lacking): (spermatogenesis, immunohistochemistry) PMID:23159836; (adult stage, immunohistochemistry) PMID:23159836
- Svil (Supervillin): (adult stage, in situ reporter) PMID:22926963; (spermatogenesis, in situ reporter) PMID:22926963
- shg (shotgun): (spermatogenesis, immunohistochemistry) PMID:18641633
- LamC (Lamin C): (spermatogenesis, immunohistochemistry) PMID:23827710; (adult stage, immunohistochemistry) PMID:23827710
- PpY-55A (Protein phosphatase Y at 55A): (adult stage, in situ reporter) PMID:21652648; (larval stage, western) PMID:8586649; 3 more

Further genes annotated to more specific terms (4):
Nep2, Vrp1, CG10527, elfless

Identifier: FBbt:00004931
Parent terms: is a somatic cell of testis; part of male germline cyst
Child terms with annotated genes: spermatid cyst cell (5); spermatogonial cyst cell (1)
